Organism: Homo sapiens
Source: Harmonizome dataset GO Molecular Function Annotations 2025
Set type: molecular function
Association: gene-molecular function associations from curated gene annotations
Measurement: association by literature curation

Genes (9):
BPGM PGAM2 PGAM4 PGM1 PGM2 PGM3 PGM5 PMM1 PMM2

Gene list: intramolecular phosphotransferase activity
Link: http://amigo.geneontology.org/amigo/term/GO:0016868
